Cell type: Stem cells, Blood
Species: Mus musculus
Database: singleCellBase
Subtypes: Skeletal stem cell; Stem cell
Papers: A Wnt-mediated transformation of the bone marrow stromal cell identity orchestrates skeletal regeneration | B1 oligomerization regulates PML nuclear body biogenesis and leukemogenesis
Tissue: Blood

Markers, PMID 31949165 (4):
Cd200, Eng, Itgav, Thy1

Markers, PMID 31439836 (1):
- Cd34 (CD34 antigen)
